GO term: fatty acid binding
Species: Xenopus laevis
Database: Gene Ontology annotations
Description: Binding to a fatty acid, an aliphatic monocarboxylic acids liberated from naturally occurring fats and oils by hydrolysis.
Identifier: GO:0005504
Parent terms: is a lipid binding; is a monocarboxylic acid binding
Aspect: molecular function
Evidence codes: IEA electronic annotation

Genes annotated directly: enables, IEA (6):
acox1.L, acox1.S, acox3.L, fabp1.L, fabp1.S, fabp2.L
